# IL17REL

Organism: Homo sapiens
Source: miEAA, miRTarBase mature

microRNAs (45):
- hsa-miR-3136-5p
- hsa-miR-4439
- hsa-miR-3118
- hsa-miR-6855-3p
- hsa-miR-3921
- hsa-miR-6846-3p
- hsa-miR-6761-5p
- hsa-miR-4302
- hsa-miR-6776-5p
- hsa-miR-6747-3p
- hsa-miR-4784
- hsa-miR-3160-3p
- hsa-miR-520a-5p
- hsa-miR-6801-3p
- hsa-miR-134-5p
- hsa-miR-1207-3p
- hsa-miR-3150b-3p
- hsa-miR-4663
- hsa-miR-4478
- hsa-miR-7160-5p
- hsa-miR-6857-3p
- hsa-miR-6787-3p
- hsa-miR-6752-3p
- hsa-miR-6810-3p
- hsa-miR-4284
- hsa-miR-4653-5p
- hsa-miR-140-3p
- hsa-miR-24-3p
- hsa-miR-4689
- hsa-miR-4731-5p
- hsa-miR-4786-5p
- hsa-miR-661
- hsa-miR-181a-2-3p
- hsa-miR-558
- hsa-miR-525-5p
- hsa-miR-6858-5p
- hsa-miR-4513
- hsa-miR-5589-5p
- hsa-miR-769-5p
- hsa-miR-4329
- hsa-miR-3180-5p
- hsa-miR-4251
- hsa-miR-3116
- hsa-miR-4487
- hsa-miR-4303
